PMC9538974-JCB 202111137 TableS3.xlsx-AD16 EX527 Down Genes GO BP-Unnamed 74
Homo sapiens, Enrichr library Rummagene signatures

Study: PMC9538974
Set type: gene sets mined from supplementary tables of open-access papers
Resource: https://rummagene.com/

Labelled down (18):
- AREG (amphiregulin)
- CHRDL1 (chordin like 1)
- DKK1 (dickkopf Wnt signaling pathway inhibitor 1)
- ECHDC2 (enoyl-CoA hydratase domain containing 2)
- EFNA1 (ephrin A1)
- EYA2 (EYA transcriptional coactivator and phosphatase 2)
- HIGD1A (HIG1 hypoxia inducible domain family member 1A)
- HMGB1 (high mobility group box 1)
- ID3 (inhibitor of DNA binding 3)
- JAGN1 (jagunal vesicle mediated transporter 1)
- MFAP5 (microfibril associated protein 5)
- NPY2R (neuropeptide Y receptor Y2)
- PLAUR (plasminogen activator, urokinase receptor)
- RDH10 (retinol dehydrogenase 10)
- RDH5 (retinol dehydrogenase 5)
- RHOB (ras homolog family member B)
- TLE3 (TLE family member 3, transcriptional corepressor)
- VEGFA (vascular endothelial growth factor A)
